phosphate ion transport
Schizosaccharomyces pombe, Gene Ontology annotations

The directed movement of phosphate ions into, out of or within a cell, or between cells, by means of some agent such as a transporter or pore.

Identifier: GO:0006817
Parent terms: is a inorganic anion transport
Child terms with annotated genes: phosphate ion transmembrane transport (7)
Aspect: biological process
Evidence codes: IBA biological aspect of ancestor; IEA electronic annotation

Genes annotated directly (3):
- pho84 (inorganic phosphate transporter): involved in, IEA
- pho841 (inorganic phosphate transporter Pho841): involved in, IEA
- plt1 (phosphate transporter): involved in, IBA

Further genes annotated to more specific terms (4):
SPOM_SPBC1703.13C spx2 pho842 pho843
